Gene set: GOBP_SYNAPTIC_VESICLE_BUDDING
Species: Mus musculus
Database: MSigDB 2026.2.Mm, GO biological process
Description: synaptic vesicle budding
Exact source: GO:0070142

Members (13):
- Slc2a4 (solute carrier family 2 (facilitated glucose transporter), member 4)
- Ap3d1 (adaptor-related protein complex 3, delta 1 subunit)
- Dnm3 (dynamin 3)
- Ap1g1 (adaptor protein complex AP-1, gamma 1 subunit)
- Ap1s2 (adaptor-related protein complex 1, sigma 2 subunit)
- Btbd8 (BTB domain containing 8)
- Ap3s2 (adaptor-related protein complex 3, sigma 2 subunit)
- Ap3b2 (adaptor-related protein complex 3, beta 2 subunit)
- Dnm1 (dynamin 1)
- Arf1 (ARF GTPase 1)
- Ap3s1 (adaptor-related protein complex 3, sigma 1 subunit)
- Ap3m2 (adaptor-related protein complex 3, mu 2 subunit)
- Dnm2 (dynamin 2)
